Organism: Danio rerio
Source: Alliance of Genome Resources disease annotations
Evidence codes: TAS traceable author statement

Associated genes (1):
- gstm.3 (glutathione S-transferase mu tandem duplicate 3): implicated, TAS (zf3368) PMID:32645615

Further genes annotated to more specific terms (13):
cacna1c cacnb2a cacnb2b gpd1l hcn4 hcn4l kcnd3 scn12aa scn1ba scn1bb scn3b scn5lab si:ch211-225p5.8

Disease: Brugada syndrome
A heart conduction disease that is characterized by abnormal electrocardiogram (ECG) findings and an increased risk of sudden cardiac death.
Identifier: DOID:0050451
Synonyms: Bangungut; Brugada ECG pattern; Brugada syndrome (shorter-than-normal QT interval); Brugada Type ECG Pattern; Brugada type idiopathic ventricular fibrillation; dream disease
Parent terms: is a monogenic disease; is a heart conduction disease; is a syndrome; is a Cardiac Arrhythmias
Child terms with annotated genes: Brugada syndrome 1 (2); Brugada syndrome 2 (1); Brugada syndrome 3 (1); Brugada syndrome 4 (2); Brugada syndrome 5 (3); Brugada syndrome 7 (1); Brugada syndrome 8 (2); Brugada syndrome 9 (1)
